# GSTM3

Organism: Homo sapiens
Source: Harmonizome dataset Pathway Commons Protein-Protein Interactions
Set type: interacting protein
Association: protein-protein associations from low-throughput or high-throughput protein-protein interaction data
Measurement: association by data aggregation

glutathione S-transferase mu 3 (brain). Cytosolic and membrane-bound forms of glutathione S-transferase are encoded by two distinct supergene families. At present, eight distinct classes of the soluble cytoplasmic mammalian glutathione S-transferases have been identified: alpha, kappa, mu, omega, pi, sigma, theta and zeta. This gene encodes a glutathione S-transferase that belongs to the mu class. The mu class of enzymes functions in the detoxification of electrophilic compounds, including carcinogens, therapeutic drugs, environmental toxins and products of oxidative stress, by conjugation with glutathione. The genes encoding the mu class of enzymes are organized in a gene cluster on chromosome 1p13.3 and are known to be highly polymorphic. These genetic variations can change an individual's susceptibility to carcinogens and toxins as well as affect the toxicity and efficacy of certain drugs. Mutations of this class mu gene have been linked with a slight increase in a number of cancers, likely due to exposure with environmental toxins. Alternative splicing results in multiple transcript variants. [provided by RefSeq, Nov 2008] (NCBI Entrez Gene Database, 2947)

Genes (242):
ISCU, PPP1R9B, HNRNPU, SNRPD2, RPLP2, KRT7, RPS3, RPS28, RPS26, TUBA1B, ACTN1, RPS5, NONO, SPECC1, MYO1B, KRT17, CAPZB, SHC1, UBB, MPG, LIN37, CORO1B, RUVBL1, RPS23, ACTG1,
IMPDH2, UGDH, RPL23A, VAV2, LMO7, TUBB, RPL18A, RPL23, RPS14, GSN, FLII, LIN52, ARPC2, E2F5, PTBP1, RPS25, MYO6, RPL7, PPP1R12A, SPTBN1, PPP3CA, HNRNPA1, SSBP1, PHGDH, BAG3,
TPM1, CFL2, HSPD1, GSTP1, ARPC1A, RAI14, RPL10, TRAF6, DUT, TUBB3, EGFR, RPL31, RPL21, RPS11, EPPK1, SRSF10, PDCD6, TFDP2, CFL1, E2F4, UCHL5, KRT8, RPS15A, AP2M1, PRKDC,
FLNB, SUMO2, RPS3A, SPECC1L, RPS13, HNRNPK, PAWR, ATAD3A, PKM, HTRA1, PPP1CB, ABLIM1, PDLIM7, GMFB, SLC25A3, HSPA5, SYNPO, PCMT1, ANXA6, DDX5, MPRIP, ARPC5, GRWD1, SAFB2, NRF1,
KRT18, LIN9, SCIN, RPS20, GSTM1, IPO7, RPL12, RPL36, PPIA, ATG5, RBBP7, HSPB1, EEF1G, LIN54, ACTN4, EIF4A1, RBL2, GRB2, RPS18, VAV3, DLD, MYO18A, CBR1, RPS8, MYH14,
TUBA4A, HSPA1L, GSTM2, PLEC, MYH9, AP2A1, PTPN11, RPL27, TMLHE, RPL24, RPL4, H2AC19, LIMA1, TUFM, DNAJA2, HSPA8, TPM2, TFE3, FSCN1, SRP9, H3C2, HNRNPH1, SERPINH1, SPTAN1, GH1,
MYO1C, TMOD3, SOS1, FLNA, DBN1, AP2S1, LMNA, H4C6, RPL3, MYL6, DDX39B, NPM1, LRRFIP2, SHMT2, ARPC3, TUBB4B, UBC, BCLAF1, MYL12A, HLA-C, PAK2, ABLIM3, ACTR2, ANXA2, NUCLEOLIN,
CTTN, DDX6, DHX9, EIF4A3, DLST, SVIL, PRMT5, ESR1, ACTR3, RPL35A, HNRNPA2B1, XRCC6, LUC7L2, ACTG2, EEF1A1, CAMK2D, TAOK2, WDR1, HSP90AB1, EEF2, PABPC1, CCM2L, RPL30, SMARCA5, MYO3B,
SRP14, PRDX1, AP2B1, RCC2, ILF3, DST, MYO1A, RUVBL2, H2BC9, IQGAP1, SH3GL2, HADHB, PPP6R3, CBLB, HNRNPF, LUZP1, HNRNPH2, CORO1C, MATR3, CD59, RBBP4, TFDP1, ITPR3, S100A6, ACTC1,
SMU1, DYNLL1, SLC25A4, ARPC4, UACA, THRAP3, DAPK3, NEXN, PLS3, MYH10, RPL26, ATP5F1A, RPS9, RACGAP1, RPS16, RPL18, RPL27A

Link: http://www.ncbi.nlm.nih.gov/gene/2947
